# 4-biphenylamine

Organism: Homo sapiens
Source: Harmonizome dataset CTD Gene-Chemical Interactions
Set type: chemical
Association: gene-chemical associations by manual literature curation
Measurement: association by literature curation

Genes (23):
ALB, CYP1A1, CYP1A2, CYP2A13, CYP2E1, CYP2S1, FANCG, H3-4, HPRT1, HRAS, KDM1A, MPO, NAT1, NAT2, NFE2L2, OGG1, PTGS1, PTGS2, RAD18, SULT1A1, TP53, UGT1A4, UGT1A9

Link: http://ctdbase.org/detail.go?type=chem&acc=C006757
